Organism: Arabidopsis thaliana
Source: Gene Ontology annotations
Aspect: biological process
Evidence codes: IBA biological aspect of ancestor; IEA electronic annotation

Genes annotated directly (3):
- AT2G07687 (Cytochrome c oxidase, subunit III): involved in, IEA
- COX3: involved in, IEA
- NDC1 (NAD(P)H dehydrogenase C1): involved in, IBA

Further genes annotated to more specific terms (43):
- AT1G14450 (NADH dehydrogenase (ubiquinone)s)
- AT1G15120 (Ubiquinol-cytochrome C reductase hinge protein)
- AT1G16700 (Alpha-helical ferredoxin)
- AT1G52710 (Rubredoxin-like superfamily protein)
- AT1G76200 (NADH dehydrogenase ubiquinone 1 beta subcomplex subunit)
- AT1G79010 (Alpha-helical ferredoxin)
- AT1G80230 (Rubredoxin-like superfamily protein)
- AT2G01090 (Ubiquinol-cytochrome C reductase hinge protein)
- AT2G02510 (NADH dehydrogenase (ubiquinone)s)
- AT2G07727 (cytochrome b)
- AT3G03070 (NADH-ubiquinone oxidoreductase-like protein)
- AT3G06310 (Cox19-like CHCH family protein)
- AT3G07480 (2Fe-2S ferredoxin-like superfamily protein)
- AT3G10860 (Cytochrome b-c1 complex, subunit 8 protein)
- AT3G15640 (Rubredoxin-like superfamily protein)
- AT3G27240 (Cytochrome C1 family)
- AT3G52730 (ubiquinol-cytochrome C reductase UQCRX/QCR9-like family protein)
- AT4G02580 (NADH-ubiquinone oxidoreductase 24 kDa subunit)
- AT4G32470 (Cytochrome bd ubiquinol oxidase, 14kDa subunit)
- AT4G37830 (cytochrome c oxidase-like protein)
- AT5G05370 (Cytochrome b-c1 complex, subunit 8 protein)
- AT5G13430 (Ubiquinol-cytochrome C reductase iron-sulfur subunit)
- AT5G13440 (Ubiquinol-cytochrome C reductase iron-sulfur subunit)
- AT5G18800 (Cox19-like CHCH family protein)
- AT5G25450 (Cytochrome bd ubiquinol oxidase, 14kDa subunit)
- AT5G40810 (Cytochrome C1 family)
- CI51 (51 kDa subunit of complex I)
- CIB22 (LYR family of Fe/S cluster biogenesis protein)
- CYTC-1 (CYTOCHROME C-1)
- CYTC-2 (cytochrome c-2)
- MT-CYB
- MTACP-1 (mitochondrial acyl carrier protein 1)
- mtACP2 (mitochondrial acyl carrier protein 2)
- nad7 (NADH dehydrogenase subunit 7)
- SDH1-1 (succinate dehydrogenase 1-1)
- SDH1-2 (succinate dehydrogenase 1-2)
- SDH2-1 (succinate dehydrogenase 2-1)
- SDH2-2 (succinate dehydrogenase 2-2)
- SDH2-3 (succinate dehydrogenase 2-3)
- SDH3-1 (succinate dehydrogenase 3-1)
- SDH3-2 (succinate dehydrogenase 3-2)
- SDH4 (succinate dehydrogenase subunit 4)
- SDHAF2 (succinate dehydrogenase assembly factor)

GO term: aerobic electron transport chain
A process in which a series of electron carriers operate together to transfer electrons from donors such as NADH and FADH2 to oxygen to generate a transmembrane electrochemical gradient.
Identifier: GO:0019646
Parent terms: is a aerobic respiration; is a respiratory electron transport chain; part of oxidative phosphorylation
Child terms with annotated genes: mitochondrial electron transport, NADH to ubiquinone (15); mitochondrial electron transport, succinate to ubiquinone (9); mitochondrial electron transport, ubiquinol to cytochrome c (15); mitochondrial electron transport, cytochrome c to oxygen (8)
